Organism: Homo sapiens
Source: Harmonizome dataset Pathway Commons Protein-Protein Interactions
Set type: interacting protein
Association: protein-protein associations from low-throughput or high-throughput protein-protein interaction data
Measurement: association by data aggregation

Genes (1085):
TUFM, WDR18, GRWD1, DIMT1, UBAP2L, MIDEAS, HSPA1B, ATP2A2, FANCM, MYL6B, RSL1D1, MAPKAPK2, MYH14, SPTBN1, FBXW11, RPLP2, MRPL12, HAUS2, ACTA1, AHNAK, POLI, PSMD12, CASP8, TUBB2A, PLEC,
PABPC1, PGGT1B, VPS28, PSMF1, WWP2, HDAC2, POLR2A, ARHGAP32, CLTA, TRMT112, DDX21, PRPF8, ZRANB2, FAAP24, EEF1A1, KRT1, PAK5, RPS20, LUC7L2, AGO1, MRPL17, PSME4, PDCD6, ILF3, AP2S1,
CD14, TECR, LCK, LRRC59, GNAI2, DKC1, H1-4, CHMP5, FNTA, COPA, VCP, EIF4A1, UBE2A, COPS5, ENO1, RPL28, EIF4A3, TOP2B, HTATSF1, RPL4, ACTG1, MME, DGKZ, INA, DDX6,
PCNA, TUBA1A, HAUS7, PEX19, ARHGAP21, AKAP8, USP7, RPL27A, PLA1A, KRT8, ARPC5L, EIF3K, PMS2, SPECC1L, PGAM5, SKP2, RPL18, HSPB1, EZH2, SNX4, POLR2D, YBX1, RPS26, MED28, PSMB9,
GPC4, PSMC3, TRIM37, MYH1, RPS25, EEF1B2, ARPC3, CDT1, RABGEF1, HNRNPA3, ARHGEF11, FAF2, PSMB2, ELL2, NPLOC4, RPL26, H3-3A, RFC4, CEP57, SENP8, UBXN7, MED7, RUVBL1, SNRNP70, FASTKD4,
SRSF2, DST, MED20, ACSL3, MRPS23, PABPC4, KRT5, TUBGCP2, RPL35A, IGF2BP1, CHMP7, TTN, JUP, TNFRSF1A, H2BC15, TMLHE, BAG2, SUPT16H, CDCP1, MAMDC2, VCAM1, THRAP3, PTK2, AP2A1, EIF3H,
AP2M1, SCYL2, CEP250, PIN1, RNF40, PPP3CA, MOB1A, KRT6A, DDX31, DUSP1, FAN1, SF3B3, COPRS, SYNCRIP, PSMA4, MED22, PIK3C2A, ELOB, G3BP2, DDX50, EP400, ARNT, EPB41L3, CCT6A, VIM,
EPHB4, SMURF2, VPS37A, TMED7, PDE4D, EPB41L5, ACTR2, RNF8, HNRNPR, MCM3, TPM4, CALD1, MED11, EPS15, RPS3A, RPN1, ACTBL2, SAG, RPS17, SNCA, SPTAN1, PTK2B, PSMC4, ARSB, EIF3D,
TRIM28, DAP3, TSLIG3A, RBBP7, DNAJB11, STXBP5, SRPK2, CDK4, EIF4EBP3, RAD23B, RNF43, NOP58, SERBP1, TMOD3, SLC3A2, IMPDH2, BCR, SUMO2, HSPA2, KIF5B, LRP1B, YTHDF2, USP9X, MED6, CDK19,
C1QBP, ANXA6, ATR, RPS6, ANXA1, YWHAQ, HNRNPA1L2, RANGAP1, RDX, HNRNPH2, SMAD7, MAP1B, PSMD14, PARP1, UBC, KLC2, TLR4, POLR2B, KANSL3, POLR2C, STK38, RPS24, CCNC, CDKN1B, PPM1A,
VPS13D, DDX52, CLNS1A, CTTN, TNFRSF1B, WDR77, PTCH2, FAM151B, LRP11, DDX27, SFN, EIF3I, GLYR1, APP, CMSS1, SERPINB4, TRIP12, CAMK2D, U2AF2, HNRNPD, CBLB, MAPK1, FANCD2, HSPA8, EXOC4,
MTDH, CUL4B, DMD, HNRNPA0, ATXN3, GGA1, RPLP0, ARHGEF12, HDAC6, ZYX, LRRFIP2, CSNK2B, RPL15, DDX3X, SMARCB1, GSN, ACTC1, CSNK2A2, CHMP4C, CEP76, MED31, ACTR3, WWOX, CTNNA1, EPHA2,
HTRA1, MGMT, RACK1, DICER1, TRADD, MYBBP1A, KCNAB1, INTS1, SRRM1, EEF1A2, HSPA5, DDX3Y, TNRC6B, STAT3, RPL18A, RUVBL2, RBM10, ACTN1, POLR2K, TXN, H2AC13, MED13, LYAR, DYNLL1, RYR2,
CCDC50, DNAJA2, CUL4A, PSMD3, PSMD4, H2BC7, PPP1CA, RPL31, TICAM1, CFL1, DHRS2, TSG101, DNAH3, UBE2O, U2SURP, MRPS22, ANXA2, IKBKG, DGKE, SQOR, WDR26, DNALI1, IQCB1, RBM39, DDX17,
SPIN3, RAN, CFL2, DDA1, LMNA, SPIN1, PSMA8, SRSF7, PLS3, RNF11, MYO1C, PSMB10, USP11, IPO7, NEXN, ABLIM1, S100A11, DLGAP4, HDLBP, PXN, KPNB1, MLH1, SRP14, FANCG, UBE2D3,
DDX5, H2BC21, PSMD10, RPL27, PDLIM7, NAA10, MAPT, GLI2, CAPZB, UBA1, POLR1E, LEO1, PSMB3, MED18, CAPRIN1, UPF1, PPIA, CD59, YWHAG, TNK2, MED30, MED16, EIF3CL, UBE2B, PRMT5,
TGFBR1, MAP1LC3B, PSMB1, RPL7, MAP3K7, HNRNPA1, SYNPO, POLDIP2, XIAP, GNL2, PSMC5, RPL7A, MKI67, MDM2, STAMBP, TMED10, PRKN, RTCB, EIF3M, CLIC1, SHC1, PSMB7, SF3B1, UBE2D1, H2BC9,
GTF3C3, GPN3, UBR5, TFG, PRP4K, H4C6, HNRNPU, TRIM5, CDK3, CCM2L, WDR36, RGS3, SUPT4H1, UBE2D2, MYO1B, MED15, H2AC21, HDAC1, DHX30, FSCN1, RPL36A, LY96, UBA52, TRPV4, PMS1,
KTN1, AURKB, MIB2, RPL30, TRAF1, EMD, PABPC3, RNF20, UBE2T, POF1B, NTRK2, ECT2, BACH2, FBL, KHDRBS1, PTPN11, ORC1, RNF168, UBR4, BCAR3, TPM1, DDX54, CDC34, MED17, DCUN1D1,
FLNB, RPS16, VPS4A, USP2, CTPS1, PPP1R12A, COPS6, FN1, ZNF512B, NEDD4L, CAND1, RPL11, EFTUD2, CHCHD2, SRSF10, TFAP2A, HSPD1, MYL12A, GOLGA2, RAB1A, AP3B2, SRSF6, EPPK1, SKIC8, PSMA2,
CBR1, CHD4, TUBA1B, LUC7L3, CCT3, IQGAP1, RPS27L, DDX1, TCOF1, PSMB5, SOS1, CSE1L, GNB4, MYO6, RECQL5, NBR1, H1-1, PSMD2, CHMP4B, ERBB2, SYK, SNRPD2, SLC25A4, STUB1, AFDN,
HADHA, YWHAB, RPS5, PKM, CDK13, SEC61B, SRSF5, MYO18A, RPS9, XRCC6, NOP10, GNL3, RELA, H2AX, USP34, WDR5, GSTM3, DHX15, CDC6, PDCD6IP, DCAF1, TRAF6, NAT10, AIFM1, RPS23,
AIRE, FANCI, MRPS35, BCLAF1, VDAC1, PPP1R9B, SMAD6, RPS7, CKAP4, RPL37A, SMN2, PSIP1, SPRTN, MIB1, WEE1, EGFR, RPL6, EIF2B3, RACGAP1, PSMD6, CUL5, EFNB1, GGA3, RHOA, FANCL,
MYBL2, ROCK1, VDAC3, CDX2, RPS4X, LRPPRC, SH3KBP1, CDC20, ZBTB32, TLR3, BCAR1, YES1, EIF2AK4, H2AC19, FASN, BRCA1, RPL13, BOLA2, ALYREF, GMFB, TUBA8, ADAM17, PSMC1, PRDX1, MED23,
PSMB4, SKIC3, VTA1, SLC25A5, ADAM10, RPS3, VHL, RBPJ, FANCE, LMNB1, PFKFB3, CHMP2B, SRSF1, DAPK3, TPM2, SRP9, PSMB8, ATXN10, TICAM2, S100A9, PSMD5, IGF2BP2, DGKH, ACTN4, ZBTB9,
DDX18, SAFB2, SQSTM1, ARHGEF6, H1-3, KIF3A, OPTN, MYO1A, RPL29, FAF1, YBX3, TSR1, MALT1, ATAD3A, HNRNPA2B1, TUBB, PSMD13, RAI14, CHMP4A, SRSF3, METTL23, DHX9, POLR2F, EIF3C, CENPF,
IKBKB, UCHL1, MAP3K14, PSMA7, HSP90AB1, PHGDH, NUP153, NCCRP1, RIPK1, METTL21C, SPECC1, DECR1, LRP4, ARHGAP17, USP1, TMED2, PPP1CB, S100A6, ARRB1, PSMC6, RPSA, VPS37D, RPL36AL, H2AJ, THEM6,
SHOC2, KDM1A, PSMD11, RPS2, DYNC1H1, RTRAF, NPM1, APLP1, TBL2, DHX57, EIF4G1, RPL13A, GTF2I, CLTC, SNRNP200, TFRC, HNRNPF, RPL23, DNAJA1, AP2A2, RPL35, FANCF, RPL21, VPS35, SDC3,
BRI3BP, VAV2, H1-2, XRCC5, XPOT, SHMT2, HSPA9, TRIM11, FUS, RPS12, ELF4, PSMD7, G3BP1, SUMO3, OBSL1, HNRNPK, SERPINH1, MED13L, HADHB, RPL36, CUL1, PSMA6, ALKBH7, RAD23A, PSMD1,
UBASH3A, LYN, RPL10, RFC3, DNAJA3, EEF1AKMT3, MAP3K1, GAPDH, CHMP3, KRT7, PPM1B, PSME3, ARPC5, GSTP1, POLR1G, PSMD8, EIF4A2, POLR2I, RELB, H1-10, SLC25A3, ZNF385A, GNB1, VAV3, CHMP2A,
RPL17, VPS4B, RPS11, ADRB2, POTEKP, RPL32, UACA, DCD, DAZAP2, RBM14, EIF4G3, PSMC2, ARPC1A, POLR1F, HSP90AA1, PRKAB1, FSHR, CDK1, ANP32A, STK38L, TUBB3, YWHAE, ACACA, RAB11FIP5, TAOK2,
TRAF2, MCM7, RPL12, PSMB6, EWSR1, SNHG32, DUT, EXOSC10, MED24, RANBP9, UBE2N, RRP12, LARP1, RPS13, PHKA2, PSMD9, MYH9, FAM86B2, MYOCD, EEF1G, ACTG2, TP53, NOP56, BYSL, VPS37B,
CAPZA2, SMAD4, ANP32B, DLD, FLII, NR3C1, RPL10A, MRPS28, MYO3B, ATP9A, AFF4, CTNND1, LUZP1, ARR3, S100A8, UBR1, LARP4, POLR1C, FARSB, MED25, SVIL, TUBB4A, STAU1, CAPN1, GCN1,
TUBA3C, CFTR, PIK3R2, EIF3B, H3C2, SMU1, YWHAZ, NUCLEOLIN, NTRK1, PSMA5, CUL3, KCTD3, EIF4B, RNF185, PHB1, ESR1, MAP3K3, RPL22, HSPA1L, CHMP6, UNC45A, FHL2, OTUD7B, KIF26A, TUBGCP4,
PRKDC, RPL14, CDC25A, EIF3E, HNRNPUL1, MED4, LBR, ARPC4, ARPC2, TCEAL1, DNM2, RPS14, SUMO1, RPA1, DGKG, SMURF1, RPN2, ITGA4, PSMA1, TOP1, TUBB4B, AURKA, RBMX, HNRNPH1, CDK7,
SPINDOC, CORO1B, POLR2H, POLR2L, MYC, SSBP1, MED29, CSNK2A1, CBL, PPP2R1A, FANCB, TMPO, UBTF, P4HB, ATP5F1A, ARRB2, RPS28, NSUN2, SNRPD1, TMED1, DNAH2, FLNA, NONO, RPS19, SRRM2,
HNRNPAB, RPL3, ITCH, NEDD8, MPRIP, VDAC2, MSH6, POLR2J, USP24, MRPS9, NUMA1, LGALS7B, DBN1, GRB2, TAB2, CPA1, ABLIM3, CAPZA1, LACTB, MYL12B, NOTCH1, SMARCA5, MED26, NEDD4, EIF3F,
PRMT1, UBE2E3, NKTR, FANCC, FANCA, STAT1, CD4, H2BC17, MED9, LIMA1, RCHY1, RBBP4, POLR2G, CSNK1A1L, RPS18, PPP6R3, KIF2C, DLST, HNRNPC, RPL24, CALM1, MED14, UGDH, DEK, H2AC20,
SMARCD1, SCIN, RBM28, TRIM29, KPNA2, CDK8, MED27, PELP1, AP2B1, MYL6, POLR1B, CORO1C, CCAR1, MYH10, UCHL3, PSMA3, UBE2L3, SPART, CSN2, POLR1A, ITPR3, MED21, RPS10, AGO3, GTPBP4,
CNGA3, RRP1B, TARDBP, SFPQ, PKP2, HACD3, UBASH3B, MED19, HSPA7, MED12, DNM1, B3GNT9, TF, ACSL4, WDR1, TUBG1, NFKBIB, CUL2, CHEK1, JUN, PTBP1, MED1, SET, ERH, BSN,
KRT14, RIPK3, PPP1CC, UTP3, RPS15A, SSRP1, CHUK, NFKB2, HGS, YBEY, NAP1L1, NOP2, RCC2, EIF3A, LGALS3, FMR1, NQO2, MAGED2, PSME2, RPS8, GNB2, POLR2E, DAXX, CMAS, CAV1,
MED10, LMO7, ILF2, YWHAH, RPL5, NOLC1, DDX39B, FAAP100, TMED9, TUBA1C, HSPA6, HBA2, NDUFS1, CCT4, ADRM1, NASP, S100A7, RPL23A, SRPK1, TUBA4A, TAB1, SUZ12, PSME1, DDX20, XPO1,
TNPO1, AP3D1, AHSA1, PRPF19, RPL19, HNRNPM, LUZP2, ISG15, CLTB, RPLP1, SNCAIP, SART3, RPL8, EEF2, DPY30, MATR3, FTSJ3, ATP5F1B, MED8, CDKN1A, UBE2V1, CPNE1, CPNE8, PCMT1, KRT18,
GSTM1, TOP2A, LIG4, ACTB, POP1, KRT17, SF3B2, WWP1, SDHA, PAWR

Set: UBB
ubiquitin B. This gene encodes ubiquitin, one of the most conserved proteins known. Ubiquitin has a major role in targeting cellular proteins for degradation by the 26S proteosome. It is also involved in the maintenance of chromatin structure, the regulation of gene expression, and the stress response. Ubiquitin is synthesized as a precursor protein consisting of either polyubiquitin chains or a single ubiquitin moiety fused to an unrelated protein. This gene consists of three direct repeats of the ubiquitin coding sequence with no spacer sequence. Consequently, the protein is expressed as a polyubiquitin precursor with a final amino acid after the last repeat. An aberrant form of this protein has been detected in patients with Alzheimer's disease and Down syndrome. Pseudogenes of this gene are located on chromosomes 1, 2, 13, and 17. Alternative splicing results in multiple transcript variants. [provided by RefSeq, Aug 2013] (NCBI Entrez Gene Database, 7314)
Link: http://www.ncbi.nlm.nih.gov/gene/7314
